# transepithelial chloride transport

Organism: Drosophila melanogaster
Source: Gene Ontology annotations
Aspect: biological process
Evidence codes: IBA biological aspect of ancestor; IMP mutant phenotype

The directed movement of chloride ions from one side of an epithelium to the other.

Genes annotated directly (3):
- ClC-a (Chloride channel-a): involved in, IMP PMID:25228763
- ClC-b (Chloride channel-b): involved in, IBA
- SecCl (Secretory chloride channel): involved in, IMP PMID:31097722

Identifier: GO:0030321
Parent terms: is a chloride transport; is a transepithelial transport
